Organism: Mus musculus
Source: Mouse Genome Informatics, Mammalian Phenotype annotations of single-gene genotypes

Genes whose perturbation gives this phenotype (4):
- Ap3d1 (adaptor-related protein complex 3, delta 1 subunit): Ap3d1<mh>/Ap3d1<mh> PMID:9697856
- Cttnbp2 (cortactin binding protein 2): Cttnbp2<em1Yph>/Cttnbp2<em1Yph> PMID:32492416; Cttnbp2<em2Yph>/Cttnbp2<+> PMID:32492416
- Slc30a3 (solute carrier family 30 (zinc transporter), member 3): Slc30a3<tm1Rpa>/Slc30a3<tm1Rpa> PMID:9990090; Slc30a3<tm1Rpa>/Slc30a3<+> PMID:9990090; Slc30a3<tm1Rpa>/Slc30a3<tm1Rpa> PMID:12032347
- Slc39a8 (solute carrier family 39 (metal ion transporter), member 8): Slc39a8<em1Xijl>/Slc39a8<em1Xijl> PMID:36056013

Phenotype: decreased brain zinc level
reduction in the amount of zinc present in the brain tissue
Identifier: MP:0009617
Synonyms: reduced brain zinc level
Parent terms: is a abnormal brain zinc level; is a decreased zinc level
